# Fibroblast-like cell, Lung, Lung adenocarcinoma

Organism: Homo sapiens
Source: CellMarker 2.0
Tissue: Lung
Condition: Lung adenocarcinoma

Marker genes (2):
- PTGDS (prostaglandin D2 synthase): experiment (PMID 34764257)
- A2M (alpha-2-macroglobulin): experiment (PMID 34764257)

Papers: Deciphering cell lineage specification of human lung adenocarcinoma with single-cell RNA sequencing. Nature communications 2021 (PMID 34764257)
